Male infertility
Homo sapiens, DisGeNET, all sources

UMLS: C0021364
Class: Disease or Syndrome

Score 0.3 or more (50):
CFTR NR5A1 AURKC FSHB AR CYP1A1 ESR1 LHCGR MTHFR NOS3 POLG MTR MTRR TP53 AHR ACE PON1 OGG1 BCL2 CYP17A1 GPX4 MDM2 SOD2 NSUN7 PMFBP1
ARMC2 DNAAF4 NANOS2 ALDH2 BAX CBL TSC22D3 ENO1 STX2 GNRH1 HOXD11 LDHC LHB RAD23B SELENOP KMT2D CDC14A NR1H4 CST8 TDRD7 DROSHA ELOVL2 TAS1R3 GNAT3 ENO4

Score 0.1 to 0.3 (64):
KIT, FAS, CSNK2A2, FKBP6, ARL2BP, BSCL2, SPATA16, DAZ1, AGFG1, SMAD1, CABYR, CNOT7, ADAMTS16, DRC5, CYP19A1, USP9Y, DAZ2, CATSPER1, DDX3Y, SUN5, TSPY1, TEX11, DAZ4, CATSPER2, PTPN11,
SRY, WT1, ADGRG2, DNAI1, DAZ3, DNAI2, NR0B1, AMH, AMHR2, AZF1, BRAF, CTNS, DAZL, FCGR2A, FSHR, GATA4, GSTM1, GSTT1, HOXD13, MAP3K1, POLR2F, MAP2K1, PRM1, RBMY1A1, SOX9,
SOX10, VAMP7, TGFB1, CLDN2, GCM2, ZFPM2, WWOX, DNAAF5, PPP2R3C, TEX15, DMRT3, MORC4, USP26, STRC

Score below 0.1, mostly text-mined (402):
PRM2, BRD2, SNRPN, ESR2, HPGDS, GSTP1, XRCC1, AGRP, ARTN, STAG3, DNAH1, MLH3, SEPTIN12, SLCO6A1, H2BW1, GSTK1, NAT2, CAT, MEST, SEMG1, SHBG, PIWIL1, SPO11, DDX25, SPMAP2,
PIWIL2, BOLL, DCAF17, TEX101, QRICH2, AGT, APOB, BGLAP, CGA, CREM, CYP2B6, DNMT1, DNMT3B, EGR4, ERCC2, GH1, HFE, HLA-A, HSPA2, IGF2, IL1B, IL1RN, IL6, IL18, KITLG,
MMP2, MMP9, MSH5, NFE2L2, ABCB1, SOD1, THRB, TIMP2, TNF, TNP1, CRISP2, TSPYL1, UBE2B, VEGFA, VIP, DPF3, DNAH17, BPY2, CDY1, PICK1, ADAMTS1, CLOCK, ADAMTS5, HSPA4L, IFT38,
TBC1D9, CSTF2T, TARDBP, DNMT3L, YBX2, MNS1, CFAP44, TDRD1, AHRR, FANCM, GBA2, TTTY2, AGBL5, GGCT, SPEF2, DEFB126, CFAP251, CDY1B, MIR34B, COMETT, H19-ICR, ACP3, ACTB, PARP1, SLC25A5,
ANXA5, APEX1, APOE, KLK3, BMAL1, ATM, ATP2B1, ATP2B4, BDNF, BMPR1B, BRCA1, BRCA2, BRDT, CASP9, CDC25A, CETN2, CLC, COMT, CRK, CRP, CRYGD, MAPK14, CST3, CYP1B1, CYP2D6,
DDX3X, DEFB1, DMRT1, DMWD, DNAH5, DNAH9, DNASE1, DNMT3A, SLC26A3, E2F1, ERCC1, ERCC4, FKBP4, FOXO1, FOXO3, GAS6, GBA1, GDNF, GOLGA2, NR3C1, PDIA3, GSTM2, HIF1A, HLA-B, HLA-DQB1,
HMOX1, HRG, HSF1, HSF2, HSPA1A, HSPA1B, HSPB1, HTC2, IGF1, IGFALS, IL1A, IL11, INHA, INSL3, KDR, KRT18, STMN1, LEP, LEPR, LIG4, LIPE, MAGEB4, MLH1, MMP7, MPG,
MRC1, MSH2, MTHFD1, NOS1, NOS2, NPR2, NRF1, ODF1, OXTR, REG3A, PCBD1, PDHA2, PDZK1, PGR, PIK3CA, PIK3CB, PIK3CD, PIK3CG, PIP, PLAG1, PLAU, PMS2, POMC, PPP1CC, PRB3,
SRGN, PRKDC, MAPK1, PROS1, PRPS2, RAG1, RNF4, RPL10, SET, SLC1A1, SLC19A1, SLCO2A1, SLC22A5, SMN1, SMN2, SOD3, SOX3, SOX11, SULT2A1, DYNLT1, TEP1, TERT, TGFB3, NR2E1, TXN,
USF1, VDAC2, VDAC3, XPA, XRCC3, AIMP2, STK24, PPM1D, RANBP3, ELP1, TP63, EIF4G3, BECN1, AKAP4, ASAP2, CCNA1, SNURF, HAP1, PRC1, RGN, SLC16A7, ZMYM3, ADIPOQ, GRAP2, NPEPPS,
PRDX6, UTP14C, IFT140, DNM1L, CIB1, GNLY, AHSA1, MRPS30, GADD45G, PAPOLA, KCNQ1OT1, SOX30, RABL2B, RABL2A, PARK7, PDAP1, TUSC2, CLCA4, CEP131, AGTPBP1, ACSL6, SLC9A8, PUM2, DICER1, SIRT1,
ATP6V0A2, MKRN2, TSSK1A, PRDX5, POC1A, RNF19A, POLDIP2, PELP1, DKKL1, IL37, RBMXL2, POLL, SETD2, PSAT1, SYCP3, ASAP1, PDE11A, NME8, HOOK1, PHF7, VPS54, AZIN1, OAZ3, CMPK1, SEMA5B,
MOV10L1, TAF7L, RNF216, DDX4, ALKBH5, PARPBP, MTPAP, RNF220, MEG3, LRRC8A, FAM20C, PRDM9, EPPIN, RPTOR, NCOA5, LGR6, PERP, CPEB1, CLEC7A, SPATA20, SPAG16, CFAP69, GGNBP2, CFAP43, ACSBG2,
SLC25A31, SPATA9, TTC29, TSSK1B, KATNAL1, VMA22, GOLGA2P2Y, CCDC62, HSFY1, PLCZ1, FATE1, PYGO2, SAT2, NLRP3, ODAD3, SLC26A8, CFAP70, CPXM2, AK7, TBC1D20, CMPK2, PRSS37, RPL10L, RSS, PSMA8,
PIWIL4, CMTM4, HSFY2, PATE1, GALNTL5, TYSND1, TDRD6, LRWD1, GPRC6A, PXT1, CFAP65, IS1, NPHP4, TSSK4, LAMA1, IZUMO1, EMC10, RNF212, FBXO43, TUSC1, KLHL10, H1-7, NANOS3, DNAAF3, BMP8A,
DNAJB13, PICSAR, GOLGA2P3Y, MIR10A, MIR125B2, MIR145, MIR196A2, MIR210, MIR320A, MIR93, PGAM4, PRY2, BPY2B, BPY2C, MIR383, MIR525, MIR509-1, MIR486-1, RAD21L1, SPATA31A1, GMNC, TSPY3, IZUMO3, TSPY10, HOTTIP,
MSH4, LOC110408762
